Structure: diencephalon lateral wall mantle layer (part 2 of 2)
Species: Mus musculus
Database: Alliance of Genome Resources curated wild-type expression
Identifier: EMAPA:16906
Parent terms: is a diencephalon mantle layer; part of diencephalon lateral wall
Aspect: anatomical structure

Genes expressed here, continued:
- Sox14: (TS19, RNA in situ) PMID:20436479
- Ccser1 (coiled-coil serine rich 1): (TS23, RNA in situ) PMID:21267068
- Syt1: (TS23, RNA in situ) PMID:21267068
- Erp27: (TS23, RNA in situ) PMID:21267068
- Zic1: (TS23, RNA in situ) PMID:21267068
- Scrn1: (TS23, RNA in situ) PMID:21267068
- Hmgb2: (TS19, RNA in situ) PMID:20436479
- Plk2: (TS23, RNA in situ) PMID:21267068
- Nkx2-1: (TS23, RNA in situ) PMID:21267068; (TS19, RNA in situ) PMID:20436479
- Lmo3: (TS23, RNA in situ) PMID:21267068; (TS19, RNA in situ) PMID:20436479
- Apbb2: (TS23, RNA in situ) PMID:21267068
- Mir297a-3: (TS23, RNA in situ) PMID:21267068
- Mir467c: (TS23, RNA in situ) PMID:21267068
- Nova1: (TS19, RNA in situ) PMID:20436479
- Jam3: (TS23, RNA in situ) PMID:21267068
- Fam241b: (TS23, RNA in situ) PMID:21267068
- Foxp2: (TS23, RNA in situ) PMID:21267068
- Sphkap: (TS23, RNA in situ) PMID:21267068
- Axin2: (TS23, RNA in situ) PMID:21267068
- Fem1b: (TS19, RNA in situ) PMID:20436479
- Prss33: (TS23, RNA in situ) PMID:21267068
- Ndrg4: (TS23, RNA in situ) PMID:21267068
- Snhg11: (TS23, RNA in situ) PMID:21267068; (TS19, RNA in situ) PMID:20436479
- Sh3rf2: (TS23, RNA in situ) PMID:21267068
- Tafa4: (TS23, RNA in situ) PMID:21267068
- Gjc1: (TS23, RNA in situ) PMID:21267068
- Gucy1b1: (TS23, RNA in situ) PMID:21267068
- Jdp2: (TS23, RNA in situ) PMID:21267068
- Tubb3: (TS17, immunohistochemistry) PMID:12453462
- Pou4f1: (TS23, RNA in situ) PMID:21267068
- Grm8: (TS23, RNA in situ) PMID:21267068
- Slc44a5: (TS23, RNA in situ) PMID:21267068
- Plxna3: (TS19, RNA in situ) PMID:20436479
- Dcdc5: (TS23, RNA in situ) PMID:21267068
- Arxes1 (adipocyte-related X-chromosome expressed sequence 1): (TS23, RNA in situ) PMID:21267068
- Col8a1: (TS23, RNA in situ) PMID:21267068
- Elmo1: (TS23, RNA in situ) PMID:21267068
- Msx1: (TS19, RNA in situ) PMID:20436479
- Gprasp2: (TS23, RNA in situ) PMID:21267068
- Cblb: (TS23, RNA in situ) PMID:21267068
- Lgi3: (TS23, RNA in situ) PMID:21267068
- Bmerb1: (TS23, RNA in situ) PMID:21267068
- Foxb1: (TS19, RNA in situ) PMID:20436479; (TS23, RNA in situ) PMID:21267068
- Abtb2: (TS23, RNA in situ) PMID:21267068
- Ppip5k2: (TS23, RNA in situ) PMID:21267068
- Rasal2: (TS23, RNA in situ) PMID:21267068
- Nectin3: (TS19, RNA in situ) PMID:20436479
- Zic3: (TS19, RNA in situ) PMID:20436479
- Isl1: (TS19, knock-in reporter) PMID:23906961; (TS19, RNA in situ) PMID:20436479
- Ints10: (TS23, RNA in situ) PMID:21267068
- Pla2g5: (TS23, RNA in situ) PMID:21267068
- Snurf: (TS23, RNA in situ) PMID:21267068
- Spdl1: (TS23, RNA in situ) PMID:21267068
- Capn7 (calpain 7): (TS19, RNA in situ) PMID:20436479
- Nxph1: (TS23, RNA in situ) PMID:21267068
- Mir669a-5: (TS23, RNA in situ) PMID:21267068
- Lhx8: (TS19, RNA in situ) PMID:20436479
- Sdk2: (TS23, RNA in situ) PMID:21267068
- Gm3012: (TS23, RNA in situ) PMID:21267068
- Cadm2: (TS23, RNA in situ) PMID:21267068
- Prss43: (TS23, RNA in situ) PMID:21267068
- Zbtb7c: (TS23, RNA in situ) PMID:21267068
- Cd1d1: (TS23, RNA in situ) PMID:21267068
- Zdbf2: (TS23, RNA in situ) PMID:21267068
- Slc7a1: (TS23, RNA in situ) PMID:21267068
- Slc8a1: (TS23, RNA in situ) PMID:21267068
- Gm5795: (TS23, RNA in situ) PMID:21267068
- Rufy3: (TS19, RNA in situ) PMID:20436479
- Edn1: (TS23, RNA in situ) PMID:21267068
- Gnao1 (guanine nucleotide binding protein, alpha O): (TS19, RNA in situ) PMID:20436479
- Nwd2: (TS23, RNA in situ) PMID:21267068
- Mir296: (TS23, RNA in situ) PMID:21267068
- Nin (ninein): (TS23, RNA in situ) PMID:21267068
- Grin1 (glutamate receptor, ionotropic, NMDA1 (zeta 1)): (TS23, RNA in situ) PMID:21267068
- Dagla: (TS23, RNA in situ) PMID:21267068
- Pcdhb9: (TS23, RNA in situ) PMID:21267068
- Map3k13: (TS23, RNA in situ) PMID:21267068
- Axin1: (TS19, RNA in situ) PMID:20436479
- Dusp4: (TS19, RNA in situ) PMID:20436479
- Pitx3: (TS23, RNA in situ) PMID:21267068
- H2-Oa: (TS23, RNA in situ) PMID:21267068
- Kctd8: (TS23, RNA in situ) PMID:21267068
- Gpm6b (glycoprotein m6b): (TS19, RNA in situ) PMID:20436479
- Id4: (TS19, RNA in situ) PMID:20436479
- Iqcj: (TS23, RNA in situ) PMID:21267068
- Dlx1: (TS23, RNA in situ) PMID:21267068; (TS18, immunohistochemistry) PMID:10516593; 2 more
- Shb: (TS23, RNA in situ) PMID:21267068
- Trp73: (TS23, RNA in situ) PMID:21267068
- Ltbp1: (TS19, RNA in situ) PMID:20436479
- Rcn1: (TS23, RNA in situ) PMID:21267068
- Amy: (TS23, RNA in situ) PMID:21267068
- Zic2: (TS19, RNA in situ) PMID:20436479
- Irx1: (TS23, RNA in situ) PMID:21267068
- Fign (fidgetin): (TS23, RNA in situ) PMID:21267068
- Zcchc18: (TS23, RNA in situ) PMID:21267068
- Foxd1: (TS19, RNA in situ) PMID:20436479
- Ckb: (TS23, RNA in situ) PMID:21267068
- Irx3os (iroquois homeobox 3, opposite strand): (TS23, RNA in situ) PMID:21267068
- Slc6a7: (TS23, RNA in situ) PMID:21267068
- Gpr83: (TS23, RNA in situ) PMID:21267068
- Tlcd3b: (TS23, RNA in situ) PMID:21267068
- Plcxd2: (TS23, RNA in situ) PMID:21267068
- Mdga1: (TS23, RNA in situ) PMID:21267068
- Tox3: (TS23, RNA in situ) PMID:21267068
- Dlk1: (TS19, RNA in situ) PMID:20436479
- Otp (orthopedia homeobox): (TS19, RNA in situ) PMID:20436479
- Fdft1: (TS23, RNA in situ) PMID:21267068
- Ctnnb1: (TS19, RNA in situ) PMID:20436479
- Ephb2: (TS19, RNA in situ) PMID:20436479
- Msx2: (TS19, RNA in situ) PMID:20436479
- Otx2: (TS19, RNA in situ) PMID:20436479
- Crtac1: (TS23, RNA in situ) PMID:21267068
- Ssbp2: (TS19, RNA in situ) PMID:20436479
- Stxbp2: (TS23, RNA in situ) PMID:21267068
- Pxk: (TS23, RNA in situ) PMID:21267068
- Tsc22d1: (TS19, RNA in situ) PMID:20436479
- Lef1 (lymphoid enhancer binding factor 1): (TS19, RNA in situ) PMID:20436479
- Kctd1: (TS23, RNA in situ) PMID:21267068
- Fezf1: (TS23, RNA in situ) PMID:21267068
- Mir124-2hg: (TS19, RNA in situ) PMID:20436479
- Unc13c (unc-13 homolog C): (TS23, RNA in situ) PMID:21267068
- Chrna6: (TS23, RNA in situ) PMID:21267068
- Camk2d: (TS23, RNA in situ) PMID:21267068
- Nrip3: (TS23, RNA in situ) PMID:21267068
- Lhx1os: (TS19, RNA in situ) PMID:20436479
- Pde3a: (TS23, RNA in situ) PMID:21267068
- Nr1d1: (TS19, RNA in situ) PMID:20436479
- Fzd8 (frizzled class receptor 8): (TS19, RNA in situ) PMID:18364260
- Cntn3: (TS23, RNA in situ) PMID:21267068
- Cep170b: (TS23, RNA in situ) PMID:21267068
- Epcip: (TS23, RNA in situ) PMID:21267068
- Tle2: (TS23, RNA in situ) PMID:21267068
- Eogt: (TS23, RNA in situ) PMID:21267068
- Mmd2: (TS23, RNA in situ) PMID:21267068
- Tmem151a: (TS19, RNA in situ) PMID:20436479
- Ly6h: (TS23, RNA in situ) PMID:21267068
- Epha8: (TS23, RNA in situ) PMID:21267068; (TS19, RNA in situ) PMID:20436479
- Ccnd1: (TS19, RNA in situ) PMID:20436479
- 2510009E07Rik (RIKEN cDNA 2510009E07 gene): (TS23, RNA in situ) PMID:21267068
- Gli3: (TS19, RNA in situ) PMID:20436479
- Stau2: (TS23, RNA in situ) PMID:21267068
- Mir669a-1: (TS23, RNA in situ) PMID:21267068
- Dync1i1: (TS23, RNA in situ) PMID:21267068
- Ppp1r16b: (TS23, RNA in situ) PMID:21267068
- Alx3: (TS23, RNA in situ) PMID:21267068
- Lhx6 (LIM homeobox protein 6): (TS19, RNA in situ) PMID:20436479
- Shisa7: (TS23, RNA in situ) PMID:21267068
- Pcdh7: (TS23, RNA in situ) PMID:21267068
- Cobl: (TS23, RNA in situ) PMID:21267068
- Tshz1 (teashirt zinc finger family member 1): (TS23, RNA in situ) PMID:21267068
- Mir207: (TS23, RNA in situ) PMID:21267068
- Mageh1: (TS19, RNA in situ) PMID:20436479
- D930028M14Rik: (TS23, RNA in situ) PMID:21267068
- Phka1: (TS23, RNA in situ) PMID:21267068
- Erbb2: (TS19, RNA in situ) PMID:20436479
- Zfhx3: (TS23, RNA in situ) PMID:21267068
- Wif1: (TS19, RNA in situ) PMID:20436479
- Man1a: (TS23, RNA in situ) PMID:21267068
- Cxadr: (TS23, RNA in situ) PMID:21267068
- Cflar: (TS23, RNA in situ) PMID:21267068
- Onecut2: (TS23, RNA in situ) PMID:21267068
- Mir669a-3 (microRNA 669a-3): (TS23, RNA in situ) PMID:21267068
- Srf: (TS19, RNA in situ) PMID:20436479
- G2e3: (TS19, RNA in situ) PMID:20436479
- Vav3 (vav guanine nucleotide exchange factor 3): (TS23, RNA in situ) PMID:21267068
- Srgap2 (SLIT-ROBO Rho GTPase activating protein 2): (TS23, RNA in situ) PMID:21267068
- Osbpl3: (TS23, RNA in situ) PMID:21267068
- Arpp21: (TS23, RNA in situ) PMID:21267068
- Avp: (TS19, RNA in situ) PMID:20436479
- Six3os1: (TS23, RNA in situ) PMID:21267068
- Pcdh11x: (TS23, RNA in situ) PMID:21267068
- Dach1: (TS23, RNA in situ) PMID:21267068
- Zfpm2: (TS23, RNA in situ) PMID:21267068
- Sv2b: (TS23, RNA in situ) PMID:21267068
- Cntn1: (TS23, RNA in situ) PMID:21267068
- Vstm2a (V-set and transmembrane domain containing 2A): (TS23, RNA in situ) PMID:21267068
- Cadps2: (TS23, RNA in situ) PMID:21267068
- Gm4425: (TS23, RNA in situ) PMID:21267068
- Trip6: (TS19, RNA in situ) PMID:20436479
- Adamts2: (TS19, RNA in situ) PMID:20436479
- Slc1a3: (TS23, RNA in situ) PMID:21267068
- Cdh9: (TS23, RNA in situ) PMID:21267068
- Ptgfrn: (TS23, RNA in situ) PMID:21267068
- Slc16a14: (TS23, RNA in situ) PMID:21267068
- Pou2f2: (TS23, RNA in situ) PMID:21267068; (TS19, RNA in situ) PMID:20436479
- Mir669a-12: (TS23, RNA in situ) PMID:21267068
- Adarb2 (adenosine deaminase, RNA-specific, B2): (TS23, RNA in situ) PMID:21267068
- Ifngr2: (TS23, RNA in situ) PMID:21267068
- Gfra2: (TS23, RNA in situ) PMID:21267068
- Sirpa: (TS23, RNA in situ) PMID:21267068
- Shisal1: (TS23, RNA in situ) PMID:21267068
- Nefm: (TS23, RNA in situ) PMID:21267068
- Tcf19: (TS19, RNA in situ) PMID:20436479
- Tle4: (TS23, RNA in situ) PMID:21267068
- Slc26a7: (TS23, RNA in situ) PMID:21267068
- Dscaml1: (TS23, RNA in situ) PMID:21267068
- Slc35f1: (TS23, RNA in situ) PMID:21267068
- Asns: (TS23, RNA in situ) PMID:21267068
- Plp1: (TS22, RNA in situ) PMID:7869079; (TS20, RNA in situ) PMID:7869079
- Barhl2: (TS23, RNA in situ) PMID:21267068
- Pcdh9: (TS23, RNA in situ) PMID:21267068
- Cemip2: (TS19, RNA in situ) PMID:20436479
- Epdr1: (TS19, RNA in situ) PMID:20436479
- Ccdc85a: (TS23, RNA in situ) PMID:21267068
- Gad1: (TS19, RNA in situ) PMID:20436479; (TS23, RNA in situ) PMID:21267068
- B3galt2: (TS23, RNA in situ) PMID:21267068
- Mir297a-4: (TS23, RNA in situ) PMID:21267068
- Fgf8: (TS23, RNA in situ) PMID:21267068
- Trim9: (TS23, RNA in situ) PMID:21267068
- Wdpcp: (TS23, RNA in situ) PMID:21267068
- Lbhd2: (TS19, RNA in situ) PMID:20436479
- Cpne7 (copine VII): (TS23, RNA in situ) PMID:21267068
- Spred3: (TS23, RNA in situ) PMID:21267068
- Shcbp1 (Shc SH2-domain binding protein 1): (TS19, RNA in situ) PMID:20436479
- Lhx9: (TS19, RNA in situ) PMID:20436479
- Igf2bp1: (TS19, RNA in situ) PMID:20436479
- Zfp462: (TS19, RNA in situ) PMID:20436479; (TS23, RNA in situ) PMID:21267068
- Klhl29: (TS23, RNA in situ) PMID:21267068
- Samd7 (sterile alpha motif domain containing 7): (TS23, RNA in situ) PMID:21267068
- Scn3b: (TS23, RNA in situ) PMID:21267068
- Mrpl54: (TS23, RNA in situ) PMID:21267068
- Crym: (TS19, RNA in situ) PMID:20436479
- Insm1: (TS19, RNA in situ) PMID:20436479; (TS23, RNA in situ) PMID:21267068
- Tex19.1: (TS23, RNA in situ) PMID:21267068
- Nell2: (TS23, RNA in situ) PMID:21267068
- Plagl1: (TS19, RNA in situ) PMID:20436479
- Slc17a8: (TS23, RNA in situ) PMID:21267068
- Fezf2: (TS19, RNA in situ) PMID:20436479
- Mir669a-4: (TS23, RNA in situ) PMID:21267068
- Mir466g: (TS23, RNA in situ) PMID:21267068
- Dact1: (TS23, RNA in situ) PMID:21267068
- Rftn1: (TS23, RNA in situ) PMID:21267068
- Mir669a-10: (TS23, RNA in situ) PMID:21267068
- Arhgap26: (TS23, RNA in situ) PMID:21267068
- Stxbp6: (TS23, RNA in situ) PMID:21267068
- Tbx19 (T-box 19): (TS19, RNA in situ) PMID:20436479
- Zdhhc24: (TS23, RNA in situ) PMID:21267068
- Zswim6: (TS19, RNA in situ) PMID:20436479; (TS23, RNA in situ) PMID:21267068
- Gm10413: (TS23, RNA in situ) PMID:21267068
- Flrt3: (TS23, RNA in situ) PMID:21267068
- Gdf10: (TS19, RNA in situ) PMID:20436479
- Necab2: (TS23, RNA in situ) PMID:21267068
- Grip2: (TS23, RNA in situ) PMID:21267068
- Cacna1i (calcium channel, voltage-dependent, alpha 1I subunit): (TS23, RNA in situ) PMID:21267068
- Cplx1 (complexin 1): (TS23, RNA in situ) PMID:21267068
- Ddx17: (TS23, RNA in situ) PMID:21267068
- Unc5a: (TS23, RNA in situ) PMID:21267068
- 6430548M08Rik: (TS19, RNA in situ) PMID:20436479
- Nkx6-2: (TS19, RNA in situ) PMID:20436479
- Ltbp3: (TS19, RNA in situ) PMID:20436479
- Mfng: (TS19, RNA in situ) PMID:20436479
- Rax: (TS19, RNA in situ) PMID:20436479
- E130008D07Rik: (TS23, RNA in situ) PMID:21267068
- Thsd7a: (TS23, RNA in situ) PMID:21267068
- Slit2: (TS19, RNA in situ) PMID:20436479
- Cdh10: (TS23, RNA in situ) PMID:21267068
- Rorb: (TS19, RNA in situ) PMID:20436479
- Fibcd1 (fibrinogen C domain containing 1): (TS23, RNA in situ) PMID:21267068
- Hes5: (TS19, RNA in situ) PMID:20436479
- Sox4: (TS19, RNA in situ) PMID:20436479
- Arl8b: (TS23, RNA in situ) PMID:21267068
- Dlg2: (TS23, RNA in situ) PMID:21267068
- Mrgprd: (TS23, RNA in situ) PMID:21267068
- 4921524J17Rik: (TS19, RNA in situ) PMID:20436479
- Onecut1: (TS23, RNA in situ) PMID:21267068
- Sema6a: (TS19, RNA in situ) PMID:20436479; (TS23, RNA in situ) PMID:21267068
- Mical3: (TS23, RNA in situ) PMID:21267068
- Neurog1: (TS19, RNA in situ) PMID:20436479
- Nxph4: (TS23, RNA in situ) PMID:21267068
- Asic4: (TS23, RNA in situ) PMID:21267068
- Wnt7b: (TS19, RNA in situ) PMID:20436479
- Cbln1os: (TS23, RNA in situ) PMID:21267068
- Inka2 (inka box actin regulator 2): (TS23, RNA in situ) PMID:21267068
- Klhl13: (TS23, RNA in situ) PMID:21267068
- Dmbx1: (TS19, RNA in situ) PMID:20436479
- Kctd16: (TS23, RNA in situ) PMID:21267068
- Rgmb: (TS23, RNA in situ) PMID:21267068
- Mir297a-2: (TS23, RNA in situ) PMID:21267068
- A130014H13Rik: (TS23, RNA in situ) PMID:21267068
- 9630041I06Rik (RIKEN cDNA 9630041I06 gene): (TS23, RNA in situ) PMID:21267068
- Unc5b: (TS23, RNA in situ) PMID:21267068
- Nr2f2: (TS23, RNA in situ) PMID:21267068
- Ptprk: (TS23, RNA in situ) PMID:21267068
- Prox1: (TS23, RNA in situ) PMID:21267068; (TS19, RNA in situ) PMID:20436479
- Ifi44l: (TS23, RNA in situ) PMID:21267068
- Grin2a: (TS23, RNA in situ) PMID:21267068
- Neurog2: (TS19, RNA in situ) PMID:19618476
- Shisa3: (TS23, RNA in situ) PMID:21267068
- Rbpms2: (TS19, RNA in situ) PMID:20436479
- Kcna2: (TS19, RNA in situ) PMID:20436479
- Lamp5: (TS23, RNA in situ) PMID:21267068
- Chst2: (TS23, RNA in situ) PMID:21267068
- Emx1: (TS23, RNA in situ) PMID:21267068
- Clcn2: (TS23, RNA in situ) PMID:21267068
- Sez6l2: (TS23, RNA in situ) PMID:21267068
- Gsc: (TS19, RNA in situ) PMID:20436479
- Erbb4: (TS23, RNA in situ) PMID:21267068
- Barhl1: (TS23, RNA in situ) PMID:21267068
- Dpyd: (TS23, RNA in situ) PMID:21267068
- Kiz: (TS23, RNA in situ) PMID:21267068
- Kcna6: (TS23, RNA in situ) PMID:21267068
- Cited1: (TS23, RNA in situ) PMID:21267068
- Fgfr1: (TS19, RNA in situ) PMID:20436479
- Slc35g2: (TS23, RNA in situ) PMID:21267068
- Nefl: (TS23, RNA in situ) PMID:21267068; (TS19, RNA in situ) PMID:20436479
- Cntn6: (TS23, RNA in situ) PMID:21267068
- Epha7: (TS23, RNA in situ) PMID:21267068
- Pomc: (TS19, RNA in situ) PMID:20436479
- Col22a1: (TS19, RNA in situ) PMID:20436479
- Epb41l1: (TS23, RNA in situ) PMID:21267068
- Nhlh2: (TS19, RNA in situ) PMID:20436479; (TS23, RNA in situ) PMID:21267068
- Lhfpl6: (TS23, RNA in situ) PMID:21267068
- Sema4f: (TS19, RNA in situ) PMID:20436479
- Esx1: (TS23, RNA in situ) PMID:21267068
- Xkr6: (TS23, RNA in situ) PMID:21267068
- H2ac25: (TS19, RNA in situ) PMID:20436479
- F2r: (TS19, RNA in situ) PMID:20436479
- Thbs1: (TS19, RNA in situ) PMID:20436479
- Prlr: (TS23, RNA in situ) PMID:21267068
- Alcam: (TS23, RNA in situ) PMID:21267068
- Nts: (TS23, RNA in situ) PMID:21267068
- Rspo3: (TS23, RNA in situ) PMID:21267068
- Nrg1: (TS23, RNA in situ) PMID:21267068; (TS19, RNA in situ) PMID:20436479
- Igfbp2: (TS19, RNA in situ) PMID:20436479
- Dab1 (disabled 1): (TS23, RNA in situ) PMID:21267068
- Scrt2: (TS23, RNA in situ) PMID:21267068
- Fam107a: (TS19, RNA in situ) PMID:20436479
- Cdh23: (TS23, RNA in situ) PMID:21267068
- Gata3: (TS23, RNA in situ) PMID:21267068
- Pcdh20: (TS23, RNA in situ) PMID:21267068
- Pou3f3: (TS23, RNA in situ) PMID:21267068
- Fry: (TS23, RNA in situ) PMID:21267068
- Rab27b: (TS23, RNA in situ) PMID:21267068
- Pfkp: (TS23, RNA in situ) PMID:21267068
- Lsamp: (TS19, RNA in situ) PMID:20436479
- Ppargc1a: (TS23, RNA in situ) PMID:21267068
- Xpnpep2: (TS23, RNA in situ) PMID:21267068
- Gfra1: (TS19, RNA in situ) PMID:20436479; (TS23, RNA in situ) PMID:21267068
- Mycl: (TS23, RNA in situ) PMID:21267068
- Wnt5b: (TS23, RNA in situ) PMID:21267068
- Paral1: (TS23, RNA in situ) PMID:21267068
- Sorcs1: (TS23, RNA in situ) PMID:21267068
- Lrrtm1: (TS23, RNA in situ) PMID:21267068
- Slc6a6: (TS23, RNA in situ) PMID:21267068
- Oprl1: (TS23, RNA in situ) PMID:21267068; (TS19, RNA in situ) PMID:20436479
- Slc2a13: (TS23, RNA in situ) PMID:21267068
- 5830411J07Rik: (TS23, RNA in situ) PMID:21267068
- Tcerg1l: (TS23, RNA in situ) PMID:21267068
- Adam23: (TS23, RNA in situ) PMID:21267068
- Dnajc6: (TS23, RNA in situ) PMID:21267068
- Lhx1: (TS19, RNA in situ) PMID:20436479
- Slc12a5: (TS23, RNA in situ) PMID:21267068
- Astn2: (TS23, RNA in situ) PMID:21267068
- Zfp445 (zinc finger protein 445): (TS19, RNA in situ) PMID:20436479
- Rmst: (TS19, RNA in situ) PMID:20436479
- Clec1a: (TS23, RNA in situ) PMID:21267068
- En1: (TS23, RNA in situ) PMID:21267068
- Lmx1a: (TS23, RNA in situ) PMID:21267068
- Has3: (TS23, RNA in situ) PMID:21267068
- Plekha5: (TS23, RNA in situ) PMID:21267068
- Mir145a: (TS23, RNA in situ) PMID:21267068
- Rad51: (TS23, RNA in situ) PMID:21267068
